Disease: pontocerebellar hypoplasia type 2E
Species: Homo sapiens
Database: GenCC gene-disease validity submissions
Identifier: MONDO:0014370

Genes (1):
- VPS53 (VPS53 subunit of GARP complex): strong (autosomal recessive, PanelApp Australia) PMID:12920088 PMID:24577744; definitive (autosomal recessive, G2P) PMID:24577744 PMID:30100179
